histone H3K9me/H3K9me2 demethylase activity
Drosophila melanogaster, Gene Ontology annotations

Catalysis of the removal of a methyl group from a di or a monomethyl-lysine residue at position 9 of the histone H3 protein. This is a dioxygenase reaction that is dependent on Fe(II) and 2-oxoglutarate.

Identifier: GO:0140683
Synonyms: histone H3-di/monomethyl-lysine-9 demethylase activity
Parent terms: is a 2-oxoglutarate-dependent dioxygenase activity; is a histone H3K9 demethylase activity
Aspect: molecular function
Evidence codes: IEA electronic annotation; IMP mutant phenotype; ISS sequence or structural similarity

Genes annotated directly (1):
- Kdm3 (Lysine demethylase 3): enables, IMP PMID:25170156; IEA; ISS
